# PLACENTA

Organism: Homo sapiens
Source: Enrichr library TISSUES Experimental 2025
Set type: genes or proteins expressed in a tissue or cell type
Resource: https://tissues.jensenlab.org/Search

Genes (1549):
STAC2, CT83, HP1BP3, GLYATL3, DCC, EVX2, HGSNAT, KCNC2, SERP1, ITGB3, SLC25A46, CIB3, HLA-DQA1, IER3, CLDN8, SLCO2B1, ADGRL2, TMEM230, MARCHF10, NDUFAF8, CFAP299, IRAK1, WBP1L, ITFG1, TPST1,
UBE2B, SYS1, RPSA, SERHL2, BPIFB6, CCDC27, CCT7, HEPACAM2, CREB3L1, ENTPD2, TOGARAM2, KRT18, MMP11, SPIDR, AMDHD1, ATG4B, PEBP4, RCN1, RIMS2, ALX1, GCM1, RPL7A, SELENOW, POGLUT3, RAB11FIP4,
PCP4, IL7, REPIN1, ASDURF, SARS1, TNFSF9, CCNL1, GSC2, OTOP3, TMEM184B, GKN1, HAUS4, TAF12, PPIAL4A, SEMA6A, TRIM50, LAPTM5, TNKS2, MMD, SFRP2, ANXA11, SNX13, NELFA, KCNE5, TGFB2,
SLC12A9, TUFM, EPGN, IGF1, SRRM4, RXRG, PLIN3, SRPK3, YIPF2, NR2F1, ITGA4, ROMO1, TSHZ1, LGR4, DNAI3, MTMR2, ZDHHC16, CDK5RAP1, UQCRC1, PLK2, SREBF2, FAM78B, FBXW5, SETDB1, LKAAEAR1,
ILF3, COL14A1, EFCAB12, MFAP4, CXCL8, PRR9, APOLD1, FAM184A, EMILIN1, TNFAIP8L2-SCNM1, INSRR, CARD14, EDDM3B, ANKRD34C, GPR139, LMAN1, DPPA2, SPPL3, MYOF, TLN1, PWP1, SLC71A2, SOX13, CCKAR, CCDC158,
CDRT4, C1GALT1C1, SIGLECL1, APBA2, MRPL12, BNIPL, NOTCH2, PYGM, PLEKHB2, TPRG1, GDF5, GLG1, FAT2, DISP3, GALNT8, ADIPOR2, TRIM6-TRIM34, ADRB1, SAGE1, PPP1R15B, KRT40, CERCAM, IGFBP4, HESX1, DDR1,
TYROBP, LZTR1, CACNG1, EGFL8, ZNF683, TESK1, EIF4A2, PLPP1, HSPA9, GARIN1B, ZFAT, CD28, ZAR1L, CUEDC2, PLCD3, NXNL2, AZIN1, PCED1A, TMEM50A, ATP5MC3, FRMPD4, DENND3, NTAN1, RFPL4A, RNF114,
HOXA6, PNISR, GTPBP6, PHF3, AK3, IGFBP2, LGALS14, CAPZB, LRRC18, ATP6V1A, TMEM74, HIF1A, SH2B3, SARAF, CELF1, POLD4, IRF9, TBC1D30, CRELD2, MARCHF6, CCDC89, IFNB1, ZFAND5, NFYC, ISCA1,
DNAJC4, TDP2, CUX2, INTS3, LHFPL6, ZNHIT3, ETS1, FHIP2B, PRDX2, GPR21, RPS9, VCP, LRRTM3, HSD3B1, KRIT1, HPSE2, BFAR, RPS6KA6, FGFR1OP2, WBP1, NGDN, F13A1, PRR7, CDC42EP3, CSGALNACT1,
CALN1, IFNLR1, DCHS2, ID1, BANP, CTR9, MDH2, KIAA2012, PCGF5, ZNF296, CENPE, HACL2, ZNF470, RND3, CNOT12, RYBP, AKR1B15, RGS7BP, HDLBP, ERCC3, DRC11, SPIN2A, DEFB129, TBX10, CTTN,
UBE2U, GADD45B, ANAPC5, POLR2F, SLC25A28, ARL15, ATF3, RTP2, NPIPA2, KEL, TRIM44, GDF10, CD163, JOSD1, VCL, ADIG, PCMTD1, PHACTR3, PRM2, KRT20, CYTL1, CMTM2, NFATC2IP, MBD6, USB1,
UTS2B, INSL4, UBL3, IL27, VSX2, SCARB2, MARCHF2, MT1H, WDR88, KHDC3L, APLP2, CSMD3, VPS35, OTP, CD101, ARL5A, ISG20L2, CHMP2A, CRTC2, TSPAN18, MICB, UBASH3B, FAM227A, SPZ1, KCNA10,
AGTR1, KDM3A, KCNS2, RIC3, P4HB, SINHCAF, ZBTB38, PIAS1, UBE2L6, CCR9, G6PC3, CCDC15, NAA60, DHX9, CNOT11, HDGFL1, WSB2, GIMAP2, PRR15L, NMS, HSD11B2, GFI1, PHF11, LYPD5, H2BW2,
CUX1, USO1, GVQW3, APCDD1, ZNF280A, STEAP2, MED24, CHRNA1, PLS3, OR7C2, MGAT4B, PIAS3, MNAT1, MYH14, ATP6V0C, METTL5, FXYD2, POLD2, TRAPPC12, PIGF, SCTR, TMPRSS11B, IER2, ZMIZ1, BCAM,
DCAF12, NLRP13, BHLHE40, UMAD1, MGAT5B, KDM2A, REP15, FLRT1, NEUROD2, EMC1, ZMYM4, GLIS1, ITPRID1, HOXB9, UCP3, DMRTA1, HSP90B1, RHOBTB3, EGLN1, RHBDL1, ARCN1, MYORG, PLA2G7, NT5E, SNX31,
TPP2, ZMYND10, TNIP3, HSD17B10, H2AP, RAB11A, CCNH, CHCHD7, DMRT2, ZNF579, WDR45, DLX2, ADCY7, MAP3K19, PDCD2, EXTL3, PRDM9, GAD1, TIMM10, COPB2, IFRD2, HNRNPL, RRBP1, LMNB1, RAET1E,
IRAK1BP1, GARIN4, TMBIM4, HYAL2, OPN4, IDH2, DNAJB7, EEF2, ANKRD34B, SEMA3E, RIPPLY3, CNTD1, LMO4, TMA7, TRPV6, GLT6D1, TSPAN12, KCNJ10, PER1, LARGE2, MYB, NOBOX, MAGI1, CSNK1D, SLC6A8,
CLEC4C, RARA, CCDC68, ELP5, BMPR2, MAGEH1, KL, CREBL2, B4GALNT2, SNX19, FSTL4, ACBD6, TRIM49C, DROSHA, TPH2, PRLH, ZDHHC20, TBC1D10A, CLPS, GARRE1, IFNGR1, ACCSL, MYH3, BCL6B, LAMP5,
ANAPC16, NKAIN2, MACROH2A1, LRRC53, ADGRG4, PLOD1, RTCB, GYS2, TADA3, HNRNPK, ALKAL1, GNPAT, RAB41, ACER1, EFHB, TCP11X2, LCAT, TTC14, OTUD7A, NLRP4, DUOXA1, UXS1, ITM2C, ALG8, LMBR1L,
FCF1, MED8, INHBB, ANKK1, APTX, RRP7A, SERTAD3, CDC25C, FAM186B, SLC38A9, TBX19, KLHL22, LRPAP1, GPAT4, NEUROG2, RBIS, LRRC41, IFIT1, RHPN1, MC5R, PECR, SCRG1, FLCN, TERB2, TMEM184C,
LRRC17, HDX, CSF1, FGF9, GRIK1, KRT28, TMPRSS11D, EIF4E2, BCAT2, CARTPT, TRIM73, ASXL1, NNAT, SYT5, NCAPH2, GOLGB1, RESP18, SOCS2, OR2D3, PAPPA, DRD1, ATF7, RGL4, TNFRSF1A, SOWAHB,
GLMP, BARHL1, CD1B, SEPTIN1, TFRC, COPA, ULK3, ZSCAN18, CKLF, MOGS, SPAG7, ETS2, COL6A3, TSPAN3, RETNLB, LYSET, TMEM14B, TPCN1, LIPI, SERPINH1, FBXW2, SLC6A14, RNASE6, SCGB1D1, LRP10,
PDZD9, GANAB, TMC3, PRPH2, SDR42E1, LRRC32, ITPRIPL1, MAP3K8, CASP14, FURIN, TMEM147, MTMR10, RPN2, RPN1, GLI2, MLEC, DEPDC7, TOX4, TTLL2, ANKH, TSC22D3, DQX1, SC5D, GTF2F1, DNAH3,
HTN3, ITGB1BP1, CDSN, RMI2, HEYL, KCNJ6, KCTD2, CHD1, KPNB1, NOL7, PJA1, CLIC1, SLC18A2, BMP5, FYTTD1, NOP53, MYADML2, HNRNPA1L2, PAQR9, SMARCD1, DUSP5, APOL3, S1PR1, LYPD1, SLC15A3,
PPA1, CCDC39, MSI1, GPR150, ERV3-1, HNRNPM, CD302, ANKRD53, DEDD, TMEM14C, KRT25, LRRC43, ECHS1, ZDHHC5, KTN1, STATH, SERPINB10, IQGAP1, ANXA9, CST8, ERLIN1, TMEM50B, CCNG1, IRF1, SUPT7L,
LMNA, MYF5, MEP1A, COMMD6, NR5A2, JUN, SEC31A, LITAF, FOXD3, IL9R, PRDX1, SPOUT1, TNFSF14, MRPL51, SLC24A4, IMPDH2, PLAGL1, PLAAT1, GJC3, COL20A1, KCNJ13, LRPPRC, MTUS2, IL2RB, GAA,
ACADVL, BFSP2, OSGIN1, DCLK1, TLE1, KCNJ4, DRC7, RNF10, RSRC2, ATP5MC1, KCNK16, LRAT, LY96, SIGLEC8, NSMCE2, RNASE11, ACSL3, C1QL3, KLK10, BARHL2, SH2B1, IL5RA, IDS, PLVAP, TMEM9B,
CTNNAL1, PCDHB1, TLCD3B, MRFAP1, LEPROTL1, TRIM54, PCDHB12, UBE2Q2, TMEM196, MED15, FOS, HMGCR, PHB1, KRT7, HOXA4, SLC18B1, NFKBIZ, LOC102723655, POLE4, OAZ3, FGFBP2, MRFAP1L1, CYTH4, QARS1, PRR30,
CYP7B1, TMEM101, SLC19A1, DPH1, ASIC2, WARS1, ATP10D, BTBD6, UCK2, E2F4, ANXA4, WDR83OS, RPP21, MYPN, GIPC3, ZDHHC4, TMEM134, PROK1, PHF10, TKTL2, SMAD7, OXA1L, TAF11, PUM3, SCAND3,
KMT2E, LIX1, RNF149, ABCG8, LHFPL1, BDKRB1, RPL5, CPA1, PGF, TENM1, SLC6A12, HOXC11, DCAF6, FBH1, PCOLCE2, AATF, YTHDC1, VAV3, SMR3B, GUCA1B, LAMA5, SH2D4B, PCIF1, CCDC172, PCDHB8,
FOXA3, SSNA1, COL27A1, UBP1, LAMA2, PIH1D2, DIPK1B, YWHAZ, KRTAP23-1, TALDO1, GOLGA4, HNF1B, ODF1, SCN2B, XBP1, MYOG, RNF17, SIRT4, GTF3C2, ROBO4, ZFYVE19, TCF25, FGF3, IQCC, TMEM179B,
FBRSL1, HES3, UTS2, TEX261, ZBTB20, RSPO1, GADD45A, NOAZFP, CCDC40, SPMIP10, SLC35E4, CLRN3, LRRC34, ENTPD8, SIM2, RGL2, TIMM17A, SLC31A2, EHD1, MSH4, CARD8, SRGN, ARRDC3, MSTN, GABRG3,
C1QTNF6, TAGLN2, MED21, ZNF233, TTC22, JAM2, DCTN1, SFSWAP, MKRN2, GPR173, TMEM69, ZFAND1, CCND2, ACTL8, PVR, GATA4, HNRNPA2B1, FOXH1, FBXL18, SLC39A5, IGFALS, LCN12, ZNF706, HSD17B1, HSP90AB1,
SDCCAG8, ERVW-1, SFXN1, FSIP1, ZNF891, RLN3, LPAR6, ELAC2, PTCHD1, PTGES3L-AARSD1, SERF2, TMEM167B, OXTR, SLC3A2, TARS1, ARSF, STS, CATSPERE, FAT1, CAPN6, SYT13, PIK3C2A, NECTIN3, SPTBN4, HLX,
TTYH3, EIF4G1, BEX4, SACS, ALOXE3, AGMO, GPR3, SIVA1, NOB1, HIGD2A, RBBP8NL, EN1, COPG1, EFCAB10, ENHO, RIPOR1, COL1A2, ETV5, CDHR4, SYNGAP1, RCE1, ZNF595, TDG, ENPP1, MYH11,
MS4A6A, COL4A2, TNFRSF10B, FABP2, PTOV1, ADGRE5, ZNF660, MATCAP2, CTRB1, OR8K1, FZD1, SLCO1B1, RPS2, MEIOC, IL13RA1, YJU2B, DNAH10, CNPPD1, AP2A2, BMP3, MRTFB, BEX3, TPST2, HAND2, PRL,
SLC50A1, TAS1R1, FAM180B, BCL2L15, HCST, EZR, APOL5, CA13, HTR1D, NCOR2, TIE1, TKT, SCOC, MED13L, AMZ1, UBR4, MTMR4, SLC52A2, NONO, RASGRP1, MDM2, HIGD1B, ZNF709, TGFBR2, UNG,
MCRS1, HOXA13, GABARAP, KANSL2, VOPP1, GCSAML, TMEM185A, RASGRF1, CPSF2, GPR152, CMIP, GABRP, FAM221B, ANKRD7, ZNF695, AKIRIN2, IPCEF1, NR2F2, CCND1, GLIPR1L2, USP22, ENTPD3, WWC2, DPP4, ANKRD33B,
KRT72, YIPF1, ASAP3, ZNF540, FAM168B, ARAF, AUP1, JAZF1, WDR49, PPARG, ATOH7, FKBP1C, TRIB1, DDX41, SHISA6, ZNF70, THSD7B, NSA2, EZHIP, MATK, TMEM176B, BTBD8, SEPTIN12, AKT1S1, RBMXL3,
FAT3, SLC2A11, SECISBP2L, GPR135, RNF19A, ARIH2, ZNHIT1, RBM5, DENND2B, GET1, CD300LD, ALDH4A1, TLX3, TBC1D21, LURAP1L, DYNLL2, PRSS55, IHH, EIF2S1, IL15RA, RCOR2, CRHR2, CEACAM16, CMKLR1, ANXA1,
PPEF1, PLA2G10, SLC51B, ZNF30, SYT14, TMEM212, AKAP8L, ACSF2, TPI1, TMEM233, CRTC3, PRKDC, NOP10, ITPK1, SMCO3, ZSCAN20, GPR63, INPP5A, FAM227B, LRRIQ1, MTTP, PRR13, PEAK1, C2CD4B, SMTNL1,
PFKP, APMAP, GTF3C5, ZNF474, POGK, ADGRG7, TRIQK, EVI2A, CDK1, UBQLNL, TEX14, INSIG1, FCN3, UNC5CL, TMEM9, PDE3A, PPP1R11, ADAM29, PPIB, ATP5F1A, TGFBI, DMPK, KCTD12, ATXN3L, EIF4A1,
KEAP1, TUT1, IL36B, SNX22, INO80E, ANKRD11, WNT7B, PHF23, FADS2, CORO1C, ABCG4, PNRC2, LRRC47, CSRNP3, EVC2, PKD2L1, MAP10, SLC15A1, EPB41L2, CATSPERB, NDN, ENOSF1, ADIPOR1, RANGRF, METTL23,
CCT3, DDIT4, TMSB15B, GRM4, LRRC73, PITX2, FST, AFMID, USP44, SLC35H1, RTP3, NAP1L3, LTBP1, KLHL5, FMO3, ESR2, MAP3K11, PPP2R5C, RNF187, OR4X2, DYNC2I2, NRIP3, AFF1, HNRNPA3, MDFIC,
CCT5, C4B, IL1RAPL1, KLHL11, PPP1R14D, ZNF696, RILPL2, PLXNB1, IFT52, EXT2, OTX2, KBTBD2, KCNK3, EIF3L, ZNF831, VGLL4, ZCCHC9, KHNYN, ACER3, CGB1, TXNDC5, ECH1, FAM219B, KIAA1191, LSM10,
AJAP1, MTUS1, NRK, TSR3, GPR101, ANXA2, DNAJC2, FYRD1, ALKBH5, CKMT1A, THAP4, ZNF19, ADAMTS13, USP19, VRTN, PLAUR, IGSF22, APH1A, PDE4DIP, ATRAID, CAMLG, FUT2, PSMD13, ZNF454, XK,
CEBPD, C1QTNF2, LY6E, HEATR9, LRRC72, KAT5, ERP44, COXFA4L2, TMEM243, MARCHF7, PTF1A, CREB3L2, CDH9, TIGD3, SLC20A2, FAM180A, HSF4, ZSWIM5, TMEM59, CABP5, TNIP1, TSPAN32, KLF6, LSP1, GPR31,
SCG2, SAMD15, PLD4, ITPKB, SRRM3, NRN1, TRPV2, AKR1B1, NR2C1, CKMT2, HSD11B1, FAM186A, HBE1, DES, GRIA1, CDC42EP5, ZCRB1, POLI, OARD1, EFCAB3, PSMC3, MYO1H, GPC6, ZNF24, NFYB,
MC4R, GABRR2, METRNL, SERINC2, SAMD12, NEUROD4, POLR2L, RIIAD1, TMEM132A, TRMT2A, LIPK, TSHZ2, VWA2, PSMC2, GFAP, ENTHD1, SPARCL1, GTF3A, CBX4, USP36, DZIP1L, ERCC1, SPTBN2, EMX1, MRC1,
TMEM150A, PROX2, CDC42EP1, SNX14, MXD4, TARBP2, LENEP, SCN1A, CDK10, C1QL2, IP6K2, SNRNP200, HBA2, PXT1, NABP1, ESRRA, NFE2L2, VPS26A, SIGLEC6, ELP2, THOC3, ZEB2, ATF4, EBPL, ITIH2,
PSPC1, TULP2, NUMA1, ANXA3, BLCAP, CSDC2, OR13C3, GPC5, PARM1, TMEM215, PDGFC, CENPT, HEXB, CANX, NPY4R2, HABP2, CTSK, TRPM1, KIAA0930, SYT6, MAGEA6, TGFBR3, TMEM128, MRPS24, CIMIP2A,
SLC19A3, PQBP1, TMEM18, PIM3, TSNAXIP1, ARRDC4, DRICH1, EIF3A, EFTUD2, ARHGEF28, CKS2, MKX, HOXC5, DYSF, MRAP2, BRD2, TP53AIP1, COQ4, IL1RAPL2, BMP7, ATIC, NFE2L3, GPR137, MMP16, ADHFE1,
CITED2, TOMM20, ALLC, DGCR8, CXCL16, FBXL5, TMPRSS3, JKAMP, SIAH2, C4A, MEF2D, ITPRID2, HLA-DRB1, BMP6, NDFIP2, P2RX2, GGN, CYP19A1, RTL4, CCL17, TMEM35B, NOL11, TCTN3, CSF2RB, KRT27,
TRIM25, ANGPTL1, FGF5, RBL2, DUS1L, ROPN1B, ACSS1, TMEM203, ZFHX4, SLC25A39, PYGO2, XRCC6, DBX1, NID2, SPTSSA, NFAT5, RIOK3, MFSD1, HSPA5, OR6B1, ADAMTS20, FNDC3A, MRPL52, FPR1, COBLL1,
TCEANC, S100Z, ANAPC15, TREML4, ITGAV, SLC25A37, PNPLA2, CCNK, TBC1D17, AGBL2, ZNF804A, ZNF80, DGCR2, CAPN1, FHIP1A, ARL8B, DYNLT1, CRLS1, RPAIN, NPIPA9, CPXM1, HPX, COPS7B, EID2B, TRPM6,
STX19, NDUFA9, LAPTM4B, CELA3A, ARL4A, YPEL1, MMP12, IL12A, TTC16, SAXO1, PHAX, SCD, THOC2, LCA5L, RPS6KL1, LMAN2, NDUFB1, GUCY1A2, UCN3, LRRC4C, CYB561A3, SLC35A4, SERPINB2, BICDL2, GPR88,
SMYD2, TSPAN7, ASTL, PDZD4, TBC1D20, UNC13C, PPARD, ZC3H11A, RFPL4AL1, TAF13, GALR2, WEE2, METTL25B, CHST14, SAXO5, TUBGCP6, PEAK3, TINF2, LYRM1, CTDSP1, METTL26, MCF2, PRRC2B, GFPT1, MYLIP,
GLRA1, PSMD11, SSMEM1, RFC4, DHX16, ANTXR1, COL6A1, DAZAP2, TMEM47, RNF4, GPR27, ZSCAN22, ZNF664, PLEKHO1, PCDH11X, NRSN2, NMNAT3, PYCR2, DCST1, ABHD12B, SMAGP, ADCY4, ODF2, HLA-DRA, MN1,
SF3B3, IL32, YPEL3, QTRT1, BTN3A1, SLC4A9, TMPRSS12, QRFP, ADAMTS1, LIMD2, KPNA7, CDH22, EFNA2, TRIM27, CLEC1B, TMEM45B, TMEM167A, CKAP5, ETFRF1, PKP3, FGF7, KIRREL1, ACO2, CHST8, PTPN22,
STK16, GTF2A2, CCNDBP1, PDE11A, RAMP2, LHX1, MAGEB6, TUBB8B, IZUMO3, DNASE1L1, EIF4A3, ANKRD61, ALAS2, FBN2, NDNF, IL22RA2, ZNF782, WAC, IL2RG, NAB1, ATP6V0E1, PRLR, CORO6, TRIM51, EMP3,
PCMTD2, IGF2BP3, TXNL4A, CACNA1E, MSMO1, CSMD2, SLITRK6, PCSK4, MKRN1, TRAK2, ZNF391, KLKB1, CADM2, UBAC1, CENPI, ARL13A, JUND, NMRAL1, MYH10, CAND1, TDRD1, NME2, XPO6, EGLN3, PHEX,
CLTC, DCP2, LOC102724428, EXOC3L2, AP1B1, TGIF1, GNG11, PRKRIP1, TRPA1, AKIRIN1, GJA4, ZP2, DRAXIN, RPL6, ZDHHC23, SPTLC2, C1R, DCAF15, AKAP17A, HBG1, TMUB2, MMP26, EMP1, PNOC
